# hypomyelinating leukodystrophy 6

Organism: Homo sapiens
Source: Rat Genome Database disease ontology annotations
Evidence codes: IAGP association of genotype and phenotype; ISS sequence or structural similarity

A hypomyelinating leukodystrophy characterized by infant or early childhood onset of delayed motor development and gait instability, followed by extrapyramidal movement disorders, progressive spastic tetraplegia, ataxia, hypomyelination, cerebellar atrophy, and atrophy or disappearance of the putamen that has material basis in heterozygous mutation in the TUBB4A gene on chromosome 19p13.

Genes annotated directly (1):
- TUBB4A (tubulin beta 4A class IVa): IAGP from ClinVar; IAGP from OMIM; IAGP from ClinVar PMID:16199547; 18 more

Identifier: DOID:0060798
Synonyms: H-ABC; HABC; HLD6; hypomyelinating leukodystrophy with atrophy of the basal ganglia and cerebellum; hypomyelination with atrophy of basal ganglia and cerebellum
Parent terms: is a autosomal dominant disease; is a hypomyelinating leukodystrophy
